Curated Gene Ontology annotations of one organism
Evidence codes: IDA direct assay; ISS sequence or structural similarity

3',2'-cyclic GMP-AMP binding (molecular function, GO:0140704)
- Sting (Stimulator of interferon genes protein homolog): enables, IDA PMID:34261127

3',2'-cyclic GMP-AMP synthase activity (molecular function, GO:0140700)
- P0DV11 (Cyclic GMP-AMP synthase-like receptor): enables, ISS

double-stranded RNA binding (molecular function, GO:0003725)
- P0DV11: enables, IDA PMID:34261127

Ndc80 complex (cellular component, GO:0031262)
- Spc25 (Kinetochore protein Spc25): part of, ISS; part of, ISS PMID:17333235

endoplasmic reticulum membrane (cellular component, GO:0005789)
- Sting: located in, ISS

nucleus (cellular component, GO:0005634)
- Spc25: located in, ISS

activation of innate immune response (biological process, GO:0002218)
- Sting: involved in, IDA PMID:34261127

defense response to virus (biological process, GO:0051607)
- Sting: involved in, IDA PMID:34261127
- P0DV11: involved in, ISS

immune response involved in response to exogenous dsRNA (biological process, GO:1902615)
- P0DV11: involved in, IDA PMID:34261127

meiotic metaphase chromosome alignment (biological process, GO:0051311)
- Spc25: involved in, ISS PMID:17333235

meiotic spindle organization (biological process, GO:0000212)
- Spc25: involved in, ISS PMID:17333235

mitotic metaphase chromosome alignment (biological process, GO:0007080)
- Spc25: involved in, ISS PMID:17534428

positive regulation of peptidoglycan recognition protein signaling pathway (biological process, GO:0061059)
- Sting: involved in, IDA PMID:34261127

Organism: Drosophila eugracilis
